succinate-CoA ligase complex (ADP-forming)
Pseudomonas aeruginosa PAO1, Gene Ontology annotations

A heterodimeric enzyme complex, composed of an alpha and beta chain, most usually found in (but not limited to) bacteria. Functions in the TCA cycle, hydrolyzing succinyl-CoA into succinate and CoA, thereby forming ATP.

Identifier: GO:0009361
Synonyms: succinyl-CoA synthetase, ADP-forming
Parent terms: is a succinate-CoA ligase complex
Aspect: cellular component
Evidence codes: IBA biological aspect of ancestor

Genes annotated directly (1):
- sucD (succinyl-CoA ligase subunit alpha): part of, IBA
